Organism: Homo sapiens
Source: Harmonizome dataset HPO Gene-Disease Associations
Set type: phenotype
Association: gene-phenotype associations by mapping disease genes to disease phenotypes
Measurement: association by data aggregation

Genes (71):
SRD5A3, COL6A1, DDR2, PIEZO2, C19orf12, SLC25A19, ABHD12, TBX4, KAT6B, PTDSS1, PIK3R2, SCARF2, FLNA, ESCO2, IRF5, SPEG, AMER1, TPM2, BCOR, KIAA0319L, CHRNG, MYBPC1, ZBTB20, SALL1, ERCC6,
NSUN2, DAG1, PTH1R, SKI, HRAS, PEX7, ALS2, HSPG2, RNU4ATAC, PLOD2, CPT2, TRPV4, PSMB8, BICD2, ERCC1, SLC26A2, NOD2, GJB1, PHYH, FIG4, FBN2, FGFR3, CCN2, LMNA, MMP2,
CCR6, GJB2, FKRP, CAV1, LIFR, MYH3, COL6A2, FBN1, BAG3, TBX2, TNNT1, HLA-DRB1, LARGE1, MYOT, GLI3, EMD, COL6A3, ZC4H2, DPM1, COL2A1, PHF6

Gene list: contractures of the joints of the lower limbs
Link: http://compbio.charite.de/hpoweb/showterm?id=HP:0005750
